Therapeutic Target Database, clinical trial target

Drugs by highest clinical status
Phase 2: SQ-109 (modulator)
Phase 1: BM-212 (modulator)

Function: Transports trehalose monomycolate (TMM) across the inner membrane. Could also be part of a heme-iron acquisition system.
Synonyms: Trehalose monomycolate exporter MmpL3; TMM exporter MmpL3
Gene: MycB mmpL3
Target: Mycobacterium Membrane protein mmpL3 (MycB mmpL3)
